# integrin alpha7-beta1 complex (GO:0034677)

Organism: Rattus norvegicus
Source: miEAA, GO Annotations indirect mature

microRNAs (2):
- rno-miR-124-3p
- rno-miR-29b-3p
